ZNF664 (zinc finger protein 664)
Homo sapiens, ChEA3 tissue library, fibroblast

Content: genes co-expressed with the factor in samples of this tissue

Co-expressed genes (300):
APH1A, GANAB, RAD23B, WDR82, CPSF7, PIP5K1A, GPR107, BLTP2, OCRL, FAM168B, YAP1, ATRN, DLST, HDGF, UNC119B, NFE2L1, PBX2, CMTR1, UBE3C, SENP3, HIRA, INPPL1, PRRC2A, ACIN1, GNB1,
RGP1, CDC42BPB, EEF2, PPP3R1, CHTF8, MLLT6, DPY19L1, ATP1A1, CLSTN1, MAML1, ATXN7L3, TOMM20, GLYR1, FAM168A, DAG1, UBTF, WDTC1, MTPN, AP2B1, MAZ, FAM20B, XPOT, APP, SMG5, PEX5,
GDI1, C15orf62, DDX17, XPO6, CSDE1, ATP2A2, U2AF2, ZNF512B, ATXN2L, HNRNPK, UBP1, MTA1, ESYT2, ZNF768, GNAS, PRPF19, GRK2, MTA2, PRKACA, GALNT2, ZDHHC20, UBE2E1, HNRNPUL1, JOSD1, KIRREL1,
PRPF8, KDM2A, CMTM4, HNRNPUL2-BSCL2, PICALM, SNRNP200, EIF4G1, TRRAP, SETD7, BAG6, PI4KA, FAM120A, ABL1, CIZ1, MBTPS1, LLGL1, NDST1, NEURL4, MAPKAPK2, ISY1-RAB43, SELENON, SRRM2, ZFYVE9, H1-0, RPL4,
EXOC7, YWHAG, TXNDC5, HNRNPUL2, ARHGAP35, ZBTB12, SF1, PRKCSH, MPRIP, ATP11B, FKBP10, MLEC, TEAD1, PLCG1, NUMA1, KHNYN, RXRB, RBL2, TBC1D9B, WNK1, DENND5A, TAF15, UPF1, RPL7A, SLC41A1,
PIP4K2B, PPP1R8, UBFD1, WDR26, ADCY6, SEPTIN8, KHDRBS1, GSK3A, KDM5C, AARS1, ATN1, IPO8, ANKRD52, TSSK5P, ACTR2, NLGN2, GTF2I, CANX, ZC3H7B, MLLT1, LENG8, WDR6, ANO6, XPO7, ZNF592,
SUN1, SCRN1, BTBD1, NOMO1, MINK1, POLR2A, CIC, ZNF740, STT3B, ICMT, RPS2, MAST2, TRAF7, UGGT1, PCBP2, PAFAH1B1, FLNA, RAPGEF1, FAM199X, BCL2L2, SKI, CD99L2, CTNNA1, NOTCH2, SND1,
ATXN1L, MEGF8, ARHGEF11, ARHGEF2, MFN2, CTDSP2, SLC39A7, NELFB, EHBP1L1, SUPT6H, DCAF8, ANAPC2, RNF40, IARS2, LAMC1, SPAG9, MCM3AP, DVL3, LAMP1, PYGO2, FBXW11, ABCA2, TAOK2, PPP1R9B, ZDHHC5,
TGOLN2, ARHGEF25, SNRNP70, UBN1, KHSRP, PRRC2B, PACS1, IRAK1, TOP2B, DGCR2, FSTL1, EEF1G, ERF, RAB11FIP3, SPECC1L, HNRNPL, TASOR2, NEK9, LASP1, POFUT1, USP19, MYH9, CBX1, TMEM94, TNPO2,
AKT1, CEP170B, UBE2Z, ATF4, TRAPPC10, HDAC1, SSRP1, ADIPOR2, PTBP1, DLG4, ZMYND11, ITGAV, SEC61A1, GNS, NUP153, SH3GLB2, SEC16A, ATP8B2, EIF4H, ADD1, CASC3, TBC1D2B, GBF1, ASXL1, PPP6R1,
MDC1, YKT6, CHD4, ABR, DNAJB2, IPO7, FBRS, NR2C2, SZRD1, SMARCD1, CNOT12, DENND11, ZMIZ2, PABPC1, HS2ST1, ZFAND3, STRN, ACTN4, DAGLA, TEKTIP1, CARM1, TAF5L, RPL39, TIMP2, SCRIB,
CCAR2, UBQLN1, HNRNPA3, CPD, ELK1, HDLBP, KIFC2, QSOX2, ZBTB22, FOXO4, ZFP91, PTPA, CIRBP, RAB35, SREBF2, NOP9, HTT, GTPBP2, MAP4, NBR1, COPG2, PLXNA1, PTK7, PACSIN2, HNRNPA0
